Curated Gene Ontology annotations of one organism
Evidence codes: ISS sequence or structural similarity

single fertilization (biological process, GO:0007338)
- Q01382 (Egg-lysin): involved in, ISS

acrosomal lumen (cellular component, GO:0043160)
- Q01382: located in, ISS

Organism: Haliotis kamtschatkana
